Organism: Candida albicans SC5314
Source: Gene Ontology annotations
Aspect: molecular function
Evidence codes: IBA biological aspect of ancestor; IDA direct assay; IEA electronic annotation; IGI genetic interaction; IMP mutant phenotype; ISS sequence or structural similarity

Genes annotated directly (8):
- CAALFM_C504530WA (mitochondrial 37S ribosomal protein mS42): enables, IEA
- SOD6 (Sod6p): enables, ISS PMID:14617819; ISS PMID:24711423; IBA
- CAALFM_C301850WA (mitochondrial 37S ribosomal protein mS43): enables, IEA
- SOD5 (Sod5p): enables, IMP PMID:19019164; IDA PMID:24711423; IDA PMID:31806705; ISS PMID:14617819; 1 more
- SOD3 (Sod3p): enables, IDA PMID:11562375; IEA; IBA
- SOD4 (Sod4p): enables, IGI with CGD:CAL0004456 PMID:19019164; IDA PMID:31806705; ISS PMID:24711423; ISS PMID:14617819; 1 more
- SOD2: enables, IDA PMID:10076057; IBA
- SOD1: enables, IDA PMID:9750335; IDA PMID:10216241; IBA

GO term: superoxide dismutase activity
Catalysis of the reaction: 2 superoxide + 2 H+ = O2 + H2O2.
Identifier: GO:0004784
Synonyms: superoxide:superoxide oxidoreductase activity
Parent terms: is a antioxidant activity; is a oxidoreductase activity, acting on superoxide radicals as acceptor
